Factor: ATF2 (activating transcription factor 2) (part 3 of 5)
Species: Homo sapiens
Database: GTRD 20.06
Method: at least one ChIP-seq meta-cluster of the factor in the promoter, -1000 to +100 bp from the transcription start site

Bound genes, continued:
ENSG00000273252, ENSG00000273269, ENSG00000273340, ENSG00000273341, ENSG00000273345, ENSG00000273432, ENSG00000273433, ENSG00000273444, ENSG00000273571, ENSG00000273596, ENSG00000273654, ENSG00000273674, ENSG00000273731, ENSG00000273732, ENSG00000273734, ENSG00000273844, ENSG00000273860, ENSG00000274231, ENSG00000274242, ENSG00000274259, ENSG00000274322, ENSG00000274396, ENSG00000274430, ENSG00000274605, ENSG00000274702,
ENSG00000274760, ENSG00000274769, ENSG00000274864, ENSG00000274915, ENSG00000275017, ENSG00000275033, ENSG00000275038, ENSG00000275198, ENSG00000275254, ENSG00000275294, ENSG00000275406, ENSG00000275419, ENSG00000275613, ENSG00000275625, ENSG00000275645, ENSG00000275674, ENSG00000275756, ENSG00000275787, ENSG00000275971, ENSG00000276064, ENSG00000276100, ENSG00000276116, ENSG00000276140, ENSG00000276208, ENSG00000276302,
ENSG00000276413, ENSG00000276609, ENSG00000276680, ENSG00000276718, ENSG00000276771, ENSG00000276784, ENSG00000276805, ENSG00000276919, ENSG00000276945, ENSG00000276949, ENSG00000276991, ENSG00000277108, ENSG00000277142, ENSG00000277269, ENSG00000277465, ENSG00000277469, ENSG00000277502, ENSG00000277563, ENSG00000277599, ENSG00000277602, ENSG00000277718, ENSG00000277732, ENSG00000277752, ENSG00000277755, ENSG00000277782,
ENSG00000277922, ENSG00000277967, ENSG00000278013, ENSG00000278050, ENSG00000278144, ENSG00000278324, ENSG00000278333, ENSG00000278406, ENSG00000278428, ENSG00000278708, ENSG00000278745, ENSG00000278773, ENSG00000278876, ENSG00000278918, ENSG00000278952, ENSG00000278982, ENSG00000278995, ENSG00000278999, ENSG00000279022, ENSG00000279023, ENSG00000279030, ENSG00000279031, ENSG00000279035, ENSG00000279040, ENSG00000279048,
ENSG00000279074, ENSG00000279084, ENSG00000279086, ENSG00000279114, ENSG00000279119, ENSG00000279140, ENSG00000279161, ENSG00000279164, ENSG00000279166, ENSG00000279239, ENSG00000279243, ENSG00000279250, ENSG00000279257, ENSG00000279259, ENSG00000279265, ENSG00000279306, ENSG00000279322, ENSG00000279344, ENSG00000279356, ENSG00000279367, ENSG00000279368, ENSG00000279376, ENSG00000279390, ENSG00000279407, ENSG00000279427,
ENSG00000279430, ENSG00000279448, ENSG00000279484, ENSG00000279491, ENSG00000279521, ENSG00000279534, ENSG00000279584, ENSG00000279590, ENSG00000279593, ENSG00000279599, ENSG00000279602, ENSG00000279613, ENSG00000279631, ENSG00000279637, ENSG00000279641, ENSG00000279642, ENSG00000279644, ENSG00000279666, ENSG00000279673, ENSG00000279691, ENSG00000279698, ENSG00000279748, ENSG00000279752, ENSG00000279753, ENSG00000279755,
ENSG00000279774, ENSG00000279775, ENSG00000279781, ENSG00000279791, ENSG00000279799, ENSG00000279809, ENSG00000279835, ENSG00000279865, ENSG00000279879, ENSG00000279882, ENSG00000279886, ENSG00000279901, ENSG00000279964, ENSG00000279977, ENSG00000279988, ENSG00000280002, ENSG00000280010, ENSG00000280016, ENSG00000280051, ENSG00000280085, ENSG00000280129, ENSG00000280151, ENSG00000280157, ENSG00000280166, ENSG00000280182,
ENSG00000280184, ENSG00000280186, ENSG00000280187, ENSG00000280194, ENSG00000280202, ENSG00000280211, ENSG00000280277, ENSG00000280311, ENSG00000280331, ENSG00000280364, ENSG00000280367, ENSG00000280371, ENSG00000280392, ENSG00000280400, ENSG00000280426, ENSG00000280440, ENSG00000280530, ENSG00000280607, ENSG00000280649, ENSG00000280671, ENSG00000280734, ENSG00000280778, ENSG00000280852, ENSG00000280890, ENSG00000280893,
ENSG00000280987, ENSG00000281010, ENSG00000281126, ENSG00000281311, ENSG00000281348, ENSG00000281501, ENSG00000281656, ENSG00000281855, ENSG00000282278, ENSG00000282682, ENSG00000282836, ENSG00000282885, ENSG00000282988, ENSG00000282996, ENSG00000283138, ENSG00000283189, ENSG00000283208, ENSG00000283224, ENSG00000283245, ENSG00000283253, ENSG00000283263, ENSG00000283299, ENSG00000283321, ENSG00000283352, ENSG00000283376,
ENSG00000283390, ENSG00000283430, ENSG00000283515, ENSG00000283549, ENSG00000283563, ENSG00000283580, ENSG00000283590, ENSG00000283617, ENSG00000283679, ENTPD1-AS1, ENTPD2, ENTPD3-AS1, ENTPD4, ENTPD6, ENTR1, ENTREP3, ENY2, EOGT, EOLA1, EOLA1-DT, EOLA2, EOLA2-DT, EOMES, EP300, EPB41,
EPB41L1, EPB41L2, EPB41L3, EPB41L4B, EPC2, EPCAM, EPCIP-AS1, EPDR1, EPG5, EPHA2, EPHA4, EPHB1, EPHB3, EPHX2, EPM2A, EPM2A-DT, EPM2AIP1, EPN1, EPN2-AS1, EPN3, EPOP, EPOR, EPRS1, EPS15, EPS15-AS1,
EPS15L1, EPS8, EPS8L3, EQTN, ERAL1, ERAP1, ERAP2, ERBB2, ERBB3, ERBIN, ERC1, ERC2, ERCC1, ERCC3, ERCC4, ERCC5, ERCC6, ERCC6L2, ERCC6L2-AS1, ERCC8, EREG, ERF, ERG28, ERGIC1, ERGIC2,
ERGIC3, ERH, ERI1, ERI2, ERI3, ERICH3, ERICH6B, ERLEC1, ERLIN1, ERLIN2, ERLN, ERMARD, ERMN, ERMP1, ERN2, ERP29, ERP44, ERRFI1, ERV3-1, ERVK3-1, ESAM, ESAM-AS1, ESCO1, ESCO2, ESF1,
ESPL1, ESR2, ESRP1, ESRRA, ESS2, ESYT1, ESYT2, ETF1, ETFA, ETFBKMT, ETFDH, ETFRF1, ETHE1, ETNK1, ETNK1-DT, ETS1, ETS2, ETV2, ETV4, ETV6, EVA1A-AS, EVA1C, EVI2A, EVI2B, EVI5,
EVI5L, EVL, EVPL, EWSAT1, EWSR1, EXD1, EXD2, EXD3, EXO1, EXOC2, EXOC3, EXOC4, EXOC5, EXOC6B, EXOC7, EXOC8, EXOG, EXOSC10, EXOSC2, EXOSC3, EXOSC4, EXOSC6, EXOSC7, EXOSC8, EXOSC9,
EXT1, EXT2, EXTL2, EXTL3, EYA1, EYA3, EYS, EZR, EZR-AS1, F11, F11R, F12, F2RL3, FAABTP, FAAH, FAAP20, FABP3, FABP5, FABP5P3, FABP5P5, FADD, FADS1, FADS2, FADS3, FAF1,
FAF2, FAHD1, FAHD2A, FAIM2, FAM107B, FAM110C, FAM111A, FAM111A-DT, FAM111B, FAM114A2, FAM117A, FAM117B, FAM120B, FAM124B, FAM131A, FAM131B-AS2, FAM133B, FAM135A, FAM13A, FAM13B, FAM13C, FAM149B1, FAM151B, FAM151B-DT, FAM156A,
FAM161A, FAM161B, FAM162A, FAM167A, FAM168A, FAM170A, FAM170B-AS1, FAM174A, FAM174A-DT, FAM174C, FAM177B, FAM180A, FAM184A, FAM185A, FAM186A, FAM186B, FAM187A, FAM187B, FAM193A, FAM193B, FAM204A, FAM20B, FAM216A, FAM219B, FAM21EP,
FAM220A, FAM222A, FAM222A-AS1, FAM222B, FAM227A, FAM227B, FAM228B, FAM229B, FAM234A, FAM24B, FAM32A, FAM3A, FAM3C, FAM3D-AS1, FAM43A, FAM47E, FAM66C, FAM76A, FAM76B, FAM78B, FAM81A, FAM86HP, FAM87B, FAM89A, FAM89B,
FAM8A1, FAN1, FANCA, FANCD2, FANCE, FANCG, FANCI, FANCL, FANCM, FANK1, FANK1-AS1, FAR2, FAR2-AS1, FARP1, FARP2, FARS2, FARSA, FAS, FASN, FASTK, FASTKD2, FASTKD4, FASTKD5, FAT1, FAT3,
FAU, FAUP4, FAXDC2, FBF1, FBH1, FBL, FBLIM1, FBLN7, FBP1, FBRS, FBXL12, FBXL13, FBXL14, FBXL17, FBXL18, FBXL19, FBXL19-AS1, FBXL20, FBXL4, FBXL5, FBXL9P, FBXO16, FBXO17, FBXO21, FBXO22,
FBXO24, FBXO25, FBXO28, FBXO3, FBXO30, FBXO31, FBXO33, FBXO34, FBXO34-AS1, FBXO38, FBXO41, FBXO42, FBXO45, FBXO46, FBXO48, FBXO5, FBXO7, FBXO8, FBXO9, FBXW11, FBXW2, FBXW5, FBXW7, FBXW8, FBXW9,
FCAMR, FCER2, FCF1, FCGRT, FCHO1, FCHO2, FCHSD1, FCHSD2, FCMR, FCN1, FCN3, FCRLB, FCSK, FDFT1, FDPS, FDPSP9, FDX2, FDXACB1, FDXR, FEM1A, FEM1B, FEN1, FER, FER1L4, FERMT1,
FERMT2, FERMT3, FERRY3, FETUB, FEV, FEZ2, FEZF1, FEZF1-AS1, FFAR3, FGB, FGD2, FGD4, FGD6, FGF1, FGF11, FGF14, FGF7, FGFR1, FGFR1OP2, FGFR3, FGFR4, FGGY, FGL1, FHDC1, FHIP1A,
FHIP1A-DT, FHIP1B, FHL1P1, FHOD3, FIBP, FICD, FIGNL1, FILIP1, FILIP1L, FIP1L1, FIRRE, FIRRM, FIS1, FITM2, FIZ1, FKBP10, FKBP11, FKBP15, FKBP1A, FKBP2, FKBP3, FKBP5, FKBP8, FKBPL, FKTN,
FKTN-AS1, FLAD1, FLG-AS1, FLI1, FLJ13224, FLJ16779, FLJ30679, FLJ33534, FLJ38576, FLNA, FLNB, FLNC-AS1, FLOT1, FLOT2, FLRT2, FLRT3, FLT3, FLT3LG, FLVCR1, FLVCR1-DT, FMC1, FMC1-LUC7L2, FMN1, FMO2, FMO4,
FMR1NB, FN1, FN3KRP, FNBP4, FNDC11, FNDC3A, FNDC5, FNIP1, FNTA, FNTB, FO704657.1, FOLH1, FOS, FOSB, FOSL1, FOSL2, FOXA1, FOXA2, FOXA3, FOXB1, FOXC1, FOXD1, FOXD3, FOXD3-AS1, FOXG1,
FOXJ1, FOXJ3, FOXK2, FOXN2, FOXN3, FOXO3, FOXP1, FOXP2, FOXRED2, FPGT, FPGT-TNNI3K, FRA10AC1, FRAS1, FRAT1, FRAT2, FREM1, FREY1, FRG1, FRG1-DT, FRG1HP, FRMD4A, FRMD4B, FRMD5, FRMD8, FRMPD3,
FRRS1, FRS2, FRS3, FRYL, FSAF1, FSCB, FSCN1, FSD1L, FSD2, FSIP1, FSIP2, FSTL3, FSTL5, FTH1P29, FTL, FTLP8, FTO, FTSJ1, FTSJ3, FTX, FUBP1, FUCA1, FUCA2, FUS, FUT4,
FUT8, FUT9, FUZ, FXN, FXR1, FXR2, FXYD2, FXYD3, FXYD5, FXYD6, FYB1, FYCO1, FYN, FYRD1, FYTTD1, FZD1, FZD2, FZD4, FZD4-DT, FZD5, FZD9, FZR1, G2E3, G2E3-AS1, G3BP1,
G3BP2, G6PC3, G6PD, GAB1, GABARAP, GABARAPL1, GABBR2, GABPA, GABPB1, GABPB2, GAD1, GADD45A, GADD45B, GADD45G, GADL1, GAK, GALC, GALE, GALK2, GALM, GALNS, GALNT10, GALNT11, GALNT12, GALNT4,
GALNT5, GALNT6, GALNTL5, GALT, GAN, GANAB, GANC, GAP43, GAPDHP22, GAPDHS, GAPVD1, GAR1, GAR1-DT, GARIN1B, GARIN5A, GARIN6, GARNL3, GARS1, GART, GAS2, GAS2L3, GAS5, GAS7, GATA2, GATAD1,
GATAD2A, GATB, GATC, GATM, GBA1, GBA2, GBE1, GBF1, GBP4, GBP5, GBP6, GCA, GCAT, GCC1, GCC2, GCDH, GCFC2, GCG, GCHFR, GCLC, GCLM, GCN1, GCNT7, GCSAM, GDAP1,
GDAP1L1, GDAP2, GDF11, GDF15, GDF9, GDI1, GDI2, GDPD1, GDPGP1, GEM, GEMIN2, GEMIN4, GEMIN5, GEMIN6, GEMIN7, GEMIN8, GET1, GET3, GET4, GFER, GFI1, GFI1B, GFM1, GFM2, GFOD1,
GFOD2, GFY, GGA1, GGA2, GGA3, GGACT, GGCX, GGNBP2, GGPS1, GGT1, GHDC, GHET1, GHITM, GHRHR, GHRL, GID4, GID8, GIGYF2, GIHCG, GIN1, GINM1, GINS1, GINS2, GINS3, GINS4,
GIPC1, GIPC2, GIT1, GIT2, GJB2, GJB4, GJB7, GK, GLA, GLB1, GLB1L, GLB1L3, GLCCI1, GLCE, GLDC, GLG1, GLI1, GLI3, GLIPR1, GLIPR1L1, GLIS1, GLMN, GLO1, GLOD4, GLRA1,
GLRX3, GLRX5, GLRX5P3, GLS, GLT8D1, GLT8D2, GLTC1, GLTP, GLTPD2, GLUD1, GLUD1P2, GLUD1P3, GLUL, GLULP4, GLYATL1-AS1, GLYCTK, GLYR1, GMEB1, GMFB, GMNN, GMPPA, GMPPB, GMPR2, GMPS, GNA12,
GNA13, GNA15-DT, GNAI2, GNAI3, GNAL, GNAS, GNAT1, GNB1, GNB1-DT, GNB1L, GNB2, GNB4, GNE, GNG12-AS1, GNG7, GNGT2, GNL1, GNL2, GNL3, GNMT, GNPAT, GNPDA1, GNPDA2, GNPTG, GNRHR2,
GNS, GOLGA1, GOLGA2, GOLGA3, GOLGA5, GOLGA6L2, GOLGA6L7, GOLGA7, GOLGA8B, GOLGB1, GOLIM4, GOLM1, GOLM2, GOLPH3, GOLT1B, GON4L, GON7, GOPC, GORASP1, GORASP2, GOSR1, GOSR2, GOT1, GOT1-DT, GOT2,
GP6, GPAA1, GPALPP1, GPAM, GPANK1, GPATCH11, GPATCH2L, GPATCH4, GPATCH8, GPBP1, GPBP1L1, GPC6, GPCPD1, GPD1L, GPHN, GPHRA, GPHRB, GPI, GPKOW, GPM6A, GPN1, GPN2, GPN3, GPNMB, GPR107,
GPR108, GPR132, GPR137, GPR137C, GPR152, GPR155, GPR157, GPR160, GPR17, GPR171, GPR176, GPR176-DT, GPR18, GPR183, GPR19, GPR199P, GPR20, GPR3, GPR35, GPR37L1, GPR42, GPR55, GPR6, GPR63, GPR82,
GPRASP1, GPRC5A, GPRC5C, GPRC5D-AS1, GPS2, GPSM2, GPSM3, GPT2, GPX1, GPX4, GRAMD1A, GRAMD1B, GRAMD1C, GRAMD2A, GRAMD2B, GRAP2, GRB10, GRB7, GRHL2, GRHL2-DT, GRHL3, GRHPR, GRIA3, GRIA4, GRID1,
GRID1-AS1, GRID2, GRIN1, GRIN2B, GRIPAP1, GRK4, GRK6, GRM2, GRM3, GRM5, GRM7-AS3, GRM8, GRPEL1, GRPEL2, GRSF1, GRWD1, GS1-24F4.2, GSAP, GSC, GSDMA, GSDMD, GSDME, GSE1, GSK3A, GSK3B,
GSK3B-DT, GSN, GSPT1, GSR, GSTA4, GSTA6P, GSTCD, GSTK1, GSTO1, GSTO2, GSTO3P, GSTP1, GSTZ1, GTF2A1, GTF2A1-AS1, GTF2A2, GTF2B, GTF2E1, GTF2F1, GTF2F2, GTF2H1, GTF2H3, GTF2H4, GTF2H5, GTF2I,
GTF2IP1, GTF2IP12, GTF2IRD1P1, GTF3A, GTF3C1, GTF3C2, GTF3C2-AS2, GTF3C3, GTF3C4, GTF3C5, GTF3C6, GTPBP1, GTPBP2, GTPBP3, GTPBP4, GTPBP8, GTSE1, GTSE1-DT, GUCD1, GUCY1A1, GUCY1B2, GUF1, GUK1, GUSB, GUSBP1,
GUSBP11, GVQW3, GXYLT1, GYG1, GYPB, GYS1, GZF1, GZMOP, H1-10, H1-3, H1-4, H1-9P, H2AC10P, H2AC11, H2AC12, H2AC14, H2AC15, H2AC16, H2AC17, H2AC21, H2AC25, H2AC4, H2AC6, H2AC7, H2AC8,
H2AJ, H2AX, H2AZ1, H2AZ2, H2AZ2-DT, H2BC10, H2BC11, H2BC12, H2BC13, H2BC14, H2BC15, H2BC16P, H2BC17, H2BC18, H2BC26, H2BC3, H2BC4, H2BC5, H2BC6, H2BC7, H2BC8, H2BC9, H2BP3, H3-3B, H3C1,
H3C10, H3C11, H3C12, H3C13, H3C6, H3C8, H3C9P, H3P41, H3P42, H3P43, H3P46, H4C1, H4C11, H4C12, H4C16, H4C2, H4C3, H4C4, H4C5, H4C8, H4C9, H6PD, HACD2, HACD3, HACD4,
HACL1, HACL2, HAGH, HAGHL, HAMP, HAPLN1, HAPLN3, HAPLN4, HAPSTR1, HARBI1, HARS1, HARS2, HAS2, HAS2-AS1, HASPIN, HAT1, HAUS1, HAUS2, HAUS4, HAUS5, HAUS5-DT, HAUS6, HAUS8, HAVCR2, HAX1,
HBP1, HBS1L, HCAR3, HCCS, HCCS-DT, HCFC1, HCFC1R1, HCG15, HCG18, HCG20, HCG27, HCG9, HCP5, HDAC10, HDAC11, HDAC11-AS1, HDAC2, HDAC4, HDAC4-AS1, HDAC5, HDAC6, HDAC7, HDAC9, HDDC2, HDGF,
HDHD2, HDHD3, HDHD5-AS1, HDLBP, HDX, HEATR1, HEATR3, HEATR5A, HEATR5A-DT, HEATR5B, HEBP1, HECA, HECTD1, HECTD3, HECTD4, HECW2, HECW2-AS1, HEG1, HELB, HELQ, HELZ2, HEMK1, HEMK2, HENMT1, HEPACAM2,
HEPH, HEPHL1, HERC1, HERC4, HERC5, HERPUD1, HERPUD2, HERPUD2-AS1, HES1, HES4, HEXA, HEXA-AS1, HEXB, HEXD, HEXIM1, HEXIM2, HEY2, HFE, HGD, HGFAC, HGH1, HGS, HHIP, HHLA2, HIBADH,
HIBCH, HIC1, HIF1A, HIF1AN, HIF3A, HIGD1A, HIGD2A, HIGD2B, HIKESHI, HILPDA, HILPDA-AS1, HINFP, HINT1, HINT2, HINT3, HIP1, HIPK1, HIPK1-AS1, HIPK3, HIRA, HIRIP3, HIST1H3B, HIST1H3C, HIST2H2AA4, HIVEP1,
HIVEP2, HIVEP3, HK1, HK2, HLA-A, HLA-DMA, HLA-DMB, HLA-DQA1, HLA-DQB1, HLA-F-AS1, HLCS, HLCS-AS1, HLF, HM13, HM13-IT1, HMBOX1, HMBS, HMCES, HMG20A, HMGA1, HMGB1, HMGB2, HMGB3, HMGB3P14, HMGB3P22,
HMGB4, HMGCL, HMGCR, HMGCS1, HMGN1, HMGN3, HMGN3-AS1, HMGN4, HMGN5, HMGXB3, HMGXB4, HMMR, HMOX2, HNF1A, HNF1A-AS1, HNF4A, HNF4A-AS1, HNF4G, HNMT, HNRNPA0, HNRNPA1, HNRNPA2B1, HNRNPA3, HNRNPAB, HNRNPC,
HNRNPD, HNRNPDL, HNRNPF, HNRNPH1, HNRNPH2, HNRNPH3, HNRNPK, HNRNPL, HNRNPLL, HNRNPR, HNRNPU, HNRNPUL1, HNRNPUL2, HNRNPUL2-BSCL2, HOGA1, HOMER1, HOMER2, HOMER3, HOMEZ, HOOK2, HOPX, HOTAIRM1, HOXA-AS3, HOXA10-HOXA9, HOXA13,
HOXA3, HOXA4, HOXA7, HOXA9, HOXB5, HOXB6, HOXB7, HOXB9, HOXC-AS1, HOXC10, HOXC4, HOXC6, HOXC9, HP, HP1BP3, HPAT5, HPCAL1, HPD, HPF1, HPS4, HPS5, HPS6, HPX, HRCT1, HRH1,
HROB, HS1BP3, HS2ST1, HS3ST1, HS3ST3A1, HSCB, HSD11B1L, HSD17B1, HSD17B1-AS1, HSD17B11, HSD17B12, HSD17B14, HSD17B2, HSD17B3, HSD17B4, HSD17B7, HSD17B7P2, HSD17B8, HSD3B7, HSDL2, HSF1, HSF2, HSP90AA1, HSP90AB1, HSP90B1,
HSPA12A, HSPA13, HSPA14, HSPA1A, HSPA1B, HSPA1L, HSPA2, HSPA2-AS1, HSPA4, HSPA4L, HSPA5, HSPA5-DT, HSPA6, HSPA8, HSPA9, HSPB1, HSPB2, HSPB2-C11orf52, HSPB6, HSPBAP1, HSPBP1, HSPD1, HSPE1, HSPE1-MOB4, HSPE1P19,
HSPG2, HSPH1, HTATIP2, HTATSF1, HTD2, HTR1A, HTR3A, HTR3B, HTR3E, HTR5A, HTR7P1, HTRA2, HTT, HUS1, HUWE1, HYAL2, HYAL3, HYCC1, HYCC2, HYDIN, HYKK, HYOU1, HYOU1-AS1, HYPK, IAH1,
IARS1, IARS2P1, IBA57, IBA57-DT, IBTK, ICA1, ICA1L, ICAM1, ICAM2, ICAM4-AS1, ICAM5, ICE1, ICE2, ID1, ID2, ID2-AS1, ID3, IDE, IDH1, IDH3A, IDH3B, IDH3G, IDI1, IER2, IER3,
IER5, IER5L, IFI16, IFI27L1, IFI27L2, IFI30, IFIH1, IFIT1, IFIT3, IFITM2, IFNAR1, IFNGR1, IFRD1, IFRD2, IFT122, IFT140, IFT172, IFT20, IFT22, IFT25, IFT27, IFT38, IFT43, IFT46, IFT52,
IFT56, IFT57, IFT70A, IFT74, IFT74-AS1, IFT80, IFT81, IFTAP, IGDCC4, IGF1, IGF1R, IGF2BP2, IGF2BP3, IGFBP1, IGFBP3, IGFL1, IGFL4, IGFLR1, IGHMBP2, IGHV2-5, IGHV3-41, IGHV3-49, IGHV3-63, IGHV3-73, IGKV1D-17,
IGKV3D-20, IGKV4-1, IGLVI-70, IGSF21, IGSF3, IGSF8, IGSF9B, IK, IKBKB, IKBKB-DT, IKZF2, IKZF3, IKZF4, IL10RA, IL12A, IL15RA, IL16, IL17RA, IL17RC, IL17RD, IL18R1, IL1R2, IL1RN, IL20RB, IL21R,
IL22, IL23A, IL23R, IL2RB, IL32, IL34, IL40, IL4I1, IL4R, IL5, IL5RA, IL6, IL6R, IL6R-AS1, IL6ST, IL9R, ILDR1, ILF2, ILF3, ILF3-DT, ILK, ILRUN, ILRUN-AS1, IMMP1L, IMMP2L,
IMMT, IMP3, IMP4, IMPA1, IMPA2, IMPACT, IMPDH1, IMPDH2, INAFM1, ING1, ING3, ING4, ING5, INHA, INHBA, INHBE, INIP, INKA2, INO80, INO80B, INO80B-WBP1, INO80C, INO80D, INO80E, INPP1,
INPP4A, INPP5A, INPP5D, INPP5F, INPP5J, INPP5K, INPPL1, INSC, INSIG2, INTS1, INTS10, INTS12, INTS13, INTS14, INTS15, INTS3, INTS4, INTS5, INTS6, INTS6-AS1, INTS7, INTS9, INTU, INVS, IP6K1,
IP6K2, IPCEF1, IPO11, IPO13, IPO4, IPO5, IPO7, IPO8, IPPK, IQCB1, IQCC, IQCF3, IQCF4P, IQCH, IQCH-AS1, IQCM, IQGAP2, IQGAP2-AS1, IQGAP3, IQSEC1, IQUB, IRAG1-AS1, IRAG2, IRAK1BP1, IRAK3,
IRAK4, IREB2, IRF1, IRF2, IRF2-DT, IRF2BP1, IRF2BP2, IRF2BPL, IRF3, IRF6, IRF7, IRF8, IRF9, IRGQ, IRS1, IRX3, IRX4, ISCA1, ISCU, ISG15, ISG20, ISG20L2, ISL1, ISL1-DT, ISL2,
IST1, ISY1, ISY1-RAB43, ITCH, ITFG2, ITGA2B, ITGA3, ITGA5, ITGA6, ITGA7, ITGA9, ITGA9-AS1, ITGAE, ITGAL, ITGAM, ITGAV, ITGB1, ITGB1-DT, ITGB1BP1, ITGB2, ITGB3, ITGB3BP, ITGB4, ITGB5, ITGB6,
ITGB7, ITGB8, ITGBL1, ITM2A, ITPA, ITPKA, ITPKB-IT1, ITPKC, ITPR1, ITPR1-DT, ITPR2, ITPRID1, ITPRID2, ITPRIP, ITSN1, ITSN2, IVD, IVL, IVNS1ABP, IWS1, IYD, IZUMO1, IZUMO2, IZUMO4, JADE1,
JADE2, JAG1, JAGN1, JAK1, JAK2, JARID2, JARID2-AS1, JCHAIN, JDP2, JKAMP, JMJD1C, JMJD1C-AS1, JMJD4, JMJD6, JMJD8, JMY, JOSD1, JOSD2, JPT1, JPX, JRKL, JSRP1, JTB, JTB-DT, JUN,
JUNB, JUND, KANK1, KANK2, KANK3, KANSL1, KANSL1L, KANSL2, KANSL3, KASH5, KAT14, KAT5, KAT6A, KAT7, KATNAL2, KATNB1, KATNBL1, KATNIP, KAZALD1, KAZALD1-DT, KAZN, KBTBD11-OT1, KBTBD2, KBTBD3, KBTBD4,
KBTBD6, KBTBD6-DT, KBTBD7, KBTBD8, KCNA2, KCNAB1, KCNAB2, KCNB1, KCNC3, KCND1, KCNG3, KCNH4, KCNIP2, KCNIP2-AS1, KCNJ10, KCNJ16, KCNK1, KCNK6, KCNK9, KCNMA1, KCNN2, KCNN3, KCNQ1OT1, KCNQ2, KCNT1,
KCTD1, KCTD10, KCTD11, KCTD13, KCTD16, KCTD18, KCTD19, KCTD2, KCTD20, KCTD21, KCTD21-AS1, KCTD3, KCTD4, KCTD5, KCTD6, KCTD7, KCTD8, KCTD9, KDF1, KDM1A, KDM1B, KDM2A, KDM2B, KDM3A, KDM3B,
KDM4A, KDM4B, KDM4C, KDM5A, KDM5B, KDM5C, KDM6A, KDM6B, KDM8, KDSR, KEAP1, KEL, KF456478.1, KGD4, KHDC4, KHDRBS3, KHK, KHNYN, KIAA0232, KIAA0319, KIAA0319L, KIAA0408, KIAA0513, KIAA0586, KIAA0753,
KIAA0825, KIAA0930, KIAA1143, KIAA1191, KIAA1217, KIAA1671, KIAA1958, KIAA2013, KICS2, KIDINS220, KIF11, KIF13A, KIF13B, KIF14, KIF15, KIF18A, KIF18B, KIF20A, KIF20B, KIF21A, KIF22, KIF23, KIF23-AS1, KIF25, KIF27,
KIF2A, KIF2C, KIF3A, KIF3C, KIF4A, KIF5C, KIF6, KIF9, KIFAP3, KIFBP, KIFC1, KIFC2, KILH, KIN, KLC1, KLC2, KLC4, KLF11, KLF13, KLF6, KLF7, KLHDC10, KLHDC3, KLHDC4, KLHDC7A,
KLHDC8A, KLHDC8B, KLHDC9, KLHL12, KLHL18, KLHL20, KLHL22, KLHL24, KLHL25P1, KLHL27, KLHL28, KLHL32, KLHL35, KLHL4, KLHL6, KLHL7, KLHL9, KLK10, KLK11, KLK15, KLK2, KLK8, KLKB1, KLKP1, KLLN,
KLRC2, KLRD1, KLRG1, KLRK1-AS1, KMT2A, KMT2B, KMT2C, KMT2E, KMT5A, KMT5B, KMT5C, KNL1, KNSTRN, KNTC1, KPNA1, KPNA2, KPNA3, KPNA4, KPNA5, KPNA6, KPNA7, KPTN, KRABD2, KRABD3, KRABD4,
KRABD5, KRCC1, KREMEN2, KRIT1, KRR1, KRT13, KRT17, KRT18, KRT18P26, KRT18P45, KRT18P52, KRT18P58, KRT18P65, KRT19, KRT19P2, KRT19P3, KRT222, KRT33A, KRT42P, KRT7, KRT7-AS, KRT8, KRT82, KRT8P3, KRTAP10-10,
KRTAP10-12, KRTAP19-3, KRTAP19-5, KRTAP2-3, KRTAP2-4, KRTAP20-3, KRTAP25-1, KRTAP4-4, KRTAP5-AS1, KRTCAP2, KRTCAP3, KSR1, KSR2, KTI12, KXD1, KYAT1, L2HGDH, L3HYPDH, L3MBTL1, L3MBTL2, L3MBTL4, LACC1, LACTB, LACTB2, LACTB2-AS1,
LAGE3, LAIR1, LAIR2, LAMA2, LAMA3, LAMA4, LAMB1, LAMC1, LAMC2, LAMP1, LAMTOR1, LAMTOR2, LAMTOR3, LAMTOR4, LAMTOR5, LAMTOR5-AS1, LANCL1, LANCL2, LAP3, LAPTM4A, LAPTM4B, LARP1, LARP1B, LARP4, LARP4B,
LARP4B-DT, LARP7, LARS1, LARS2, LAS1L, LASP1, LATS1, LAX1, LBH, LBHD1, LBR, LBX2, LCA5L, LCDR, LCE3D, LCIIAR, LCLAT1, LCMT1, LCMT1-AS1, LCMT2, LCN15, LCORL, LCP2, LCT-AS1, LDAH,
LDB1, LDHA, LDHB, LDLR, LDLRAD4, LDLRAD4-AS3, LDLRAP1, LEKR1, LELP1, LEMD2, LEMD3, LENG8, LENG8-AS1, LENG9, LEO1, LEPR, LEPROT, LERFS, LETM1, LETM2, LETMD1, LFNG, LGALS3BP, LGI1, LGI4,
LGMN, LGR4, LGR5, LHFPL2, LHFPL4, LHPP, LHX1, LHX6, LIAS, LIFR, LIG1, LIG3, LIG4, LILRB1, LILRB3, LILRB4, LIMA1, LIMCH1, LIMD2, LIMK2, LIMS1, LIMS2, LIN37, LIN52, LIN54,
LIN7B, LIN7C, LINC-PINT, LINC00173, LINC00200, LINC00207, LINC00240, LINC00293, LINC00303, LINC00324, LINC00343, LINC00345, LINC00383, LINC00466, LINC00467, LINC00469, LINC00471, LINC00473, LINC00474, LINC00494, LINC00513, LINC00540, LINC00543, LINC00570, LINC00574,
LINC00592, LINC00602, LINC00616, LINC00635, LINC00641, LINC00642, LINC00652, LINC00656, LINC00680, LINC00687, LINC00690, LINC00705, LINC00845, LINC00850, LINC00861, LINC00863, LINC00868, LINC00869, LINC00877, LINC00881, LINC00886, LINC00906, LINC00911, LINC00917, LINC00928,
LINC00933, LINC00957, LINC00960, LINC00964, LINC00968, LINC00972, LINC01010, LINC01011, LINC01012, LINC01015, LINC01020, LINC01029, LINC01089, LINC01101, LINC01126, LINC01128, LINC01133, LINC01140, LINC01144, LINC01206, LINC01215, LINC01227, LINC01229, LINC01258, LINC01262,
LINC01273, LINC01275, LINC01285, LINC01315, LINC01318, LINC01339, LINC01347, LINC01348, LINC01352, LINC01353, LINC01356, LINC01365, LINC01366, LINC01376, LINC01392, LINC01409, LINC01411, LINC01426, LINC01431, LINC01435, LINC01480, LINC01492, LINC01495, LINC01504, LINC01506,
LINC01508, LINC01524, LINC01531, LINC01547, LINC01553, LINC01559, LINC01562, LINC01569, LINC01584, LINC01585, LINC01586, LINC01603, LINC01607, LINC01609, LINC01613, LINC01619, LINC01629, LINC01635, LINC01641, LINC01664, LINC01680, LINC01728, LINC01739, LINC01762, LINC01774,
LINC01777, LINC01778, LINC01780, LINC01788, LINC01806, LINC01825, LINC01843, LINC01844, LINC01851, LINC01852, LINC01858, LINC01867, LINC01874, LINC01884, LINC01893, LINC01910, LINC01915, LINC01923, LINC01931, LINC01941, LINC01970, LINC02003, LINC02026, LINC02029, LINC02039,
LINC02076, LINC02090, LINC02093, LINC02104, LINC02106, LINC02135, LINC02139, LINC02166, LINC02168, LINC02174, LINC02202, LINC02223, LINC02227, LINC02236, LINC02243, LINC02263, LINC02269, LINC02274, LINC02281, LINC02293, LINC02321, LINC02324, LINC02348, LINC02351, LINC02366,
LINC02380, LINC02387, LINC02392, LINC02408, LINC02423, LINC02443, LINC02453, LINC02461, LINC02471, LINC02482, LINC02483, LINC02499, LINC02502, LINC02507, LINC02518, LINC02541, LINC02546, LINC02571, LINC02572, LINC02577, LINC02608, LINC02609, LINC02614, LINC02615, LINC02642,
LINC02662, LINC02681, LINC02683, LINC02684, LINC02693, LINC02709, LINC02739, LINC02747, LINC02756, LINC02790, LINC02791, LINC02800, LINC02831, LINC02851, LINC02853, LINC02872, LINC02897, LINC02898, LINC02901, LINC02909, LINC02955, LINC02965, LINC02983, LINC03007, LINC03009,
LINC03011, LINC03017, LINC03023, LINC03034, LINC03062, LINC03121, LINC03143, LINC03146, LINC03235, LINC03236, LINS1, LIPE, LIPG, LIPT1, LIPT2, LIPT2-AS1, LITAF, LIX1L, LIX1L-AS1, LL0XNC01-250H12.3, LLGL2, LLPH, LLPH-DT, LMAN2, LMAN2L,
LMBR1, LMBR1L, LMBRD1, LMBRD2, LMCD1, LMF1, LMF2, LMLN, LMNA, LMNB1, LMNB1-DT, LMNTD2, LMO3, LMO7, LMTK2, LNC-LBCS, LNP1, LNPK, LNX1, LOC100128059, LOC100128610, LOC100129616, LOC100130357, LOC100130602, LOC100130612,
LOC100131496, LOC100271832, LOC100287290, LOC100287498, LOC100287808, LOC100288637, LOC100289230, LOC100419058, LOC100419668, LOC100419977, LOC100420027, LOC100420423, LOC100421402, LOC100421465, LOC100421468, LOC100421611, LOC100421775, LOC100422300, LOC100422399, LOC100422418, LOC100422549, LOC100505942, LOC100506235, LOC100507053, LOC100507250,
LOC100507562, LOC100533848, LOC100631258, LOC100652758, LOC100996437, LOC100996660, LOC101926907, LOC101927018, LOC101927089, LOC101927237, LOC101927259, LOC101927344, LOC101927377, LOC101927468, LOC101927572, LOC101927608, LOC101927609, LOC101927702, LOC101927822, LOC101927839, LOC101928008, LOC101928053, LOC101928107, LOC101928295, LOC101928516,
LOC101928565, LOC101928855, LOC101928893, LOC101928965, LOC101929268, LOC101929269, LOC101929408, LOC101929566, LOC101929609, LOC101929662, LOC102546299, LOC102723701, LOC105369167, LOC105369187, LOC105369515, LOC105370024, LOC105370109, LOC105370460, LOC105370473, LOC105370489, LOC105370532, LOC105370769, LOC105370777, LOC105370792, LOC105370921,
LOC105371083, LOC105371090, LOC105371240, LOC105371574, LOC105371712, LOC105371734, LOC105371773, LOC105372165, LOC105372209, LOC105372424, LOC105372430, LOC105372435, LOC105372480, LOC105372705, LOC105372725, LOC105372988, LOC105373346, LOC105373496, LOC105375387, LOC105375743, LOC105375878, LOC105375903, LOC105375924, LOC105376292, LOC105376314,
LOC105377329, LOC105377730, LOC105377858, LOC105379311, LOC105379388, LOC107984948, LOC107985532, LOC107985688, LOC107985792, LOC107986178, LOC107986281, LOC107986453, LOC107986494, LOC112268411, LOC122526780, LOC124900175, LOC124900179, LOC124900192, LOC124900193, LOC124900197, LOC124900198, LOC124900212, LOC124900237, LOC124900275, LOC124900282,
LOC124900305, LOC124900306, LOC124900316, LOC124900339, LOC124900349, LOC124900375, LOC124900406, LOC124900409, LOC124900414, LOC124900433, LOC124900497, LOC124900508, LOC124900520, LOC124900560, LOC124900563, LOC124900637, LOC124900792, LOC124900838, LOC124901020, LOC124901355, LOC124901405, LOC124901525, LOC124901582, LOC124901826, LOC124902108,
LOC124902280, LOC124902453, LOC124902479, LOC124902723, LOC124902769, LOC124902827, LOC124903031, LOC124903372, LOC124903574, LOC124903592, LOC124903629, LOC124903667, LOC124903931, LOC124904154, LOC124904522, LOC124904613, LOC124904631, LOC124904634, LOC124904669, LOC124904756, LOC124904890, LOC124904917, LOC124904983, LOC124905170, LOC124905171,
LOC124905267, LOC124906209, LOC124906343, LOC124907725, LOC127814295, LOC283683, LOC284788, LOC389602, LOC391713, LOC440180, LOC442427, LOC613206, LOC645482, LOC646012, LOC730098, LOH12CR2, LONP1, LONP2, LOX, LOXHD1, LOXL1, LOXL1-AS1, LOXL3, LPAR2, LPAR6,
LPCAT1, LPCAT2, LPCAT3, LPCAT4, LPGAT1, LPIN1, LPP, LPXN, LRBA, LRCH3, LRCH4, LRFN2, LRFN4, LRIF1, LRIG1, LRIG2, LRIG2-DT, LRIG3, LRIG3-DT, LRP1, LRP2BP, LRP3, LRP4, LRP4-AS1, LRP6,
LRP8, LRPAP1, LRPPRC, LRRC1, LRRC14, LRRC20, LRRC23, LRRC27, LRRC28, LRRC31, LRRC34, LRRC36, LRRC37A3, LRRC37A5P, LRRC37A6P, LRRC3C, LRRC40, LRRC41, LRRC42, LRRC45, LRRC46, LRRC47, LRRC49, LRRC51, LRRC52,
LRRC57, LRRC58, LRRC59, LRRC61, LRRC71, LRRC73, LRRC75B, LRRC77P, LRRC8A, LRRC8B, LRRC8C-DT, LRRC8D, LRRFIP2, LRRIQ1, LRRIQ3, LRRK1, LRRTM2, LRRTM3, LRSAM1, LSG1, LSM1, LSM10, LSM12, LSM14A, LSM14B,
LSM2, LSM4, LSM5, LSM8, LSMEM1, LSP1, LSR, LTA4H, LTAP1, LTB4R2, LTBP1, LTBP2, LTBP3, LTBP4, LTBR, LTK, LTN1, LTO1, LTV1, LUC7L, LUC7L2, LUC7L3, LURAP1L-AS1, LUZP1, LUZP2,
LY6K, LY86, LY9, LY96, LYAR, LYN, LYNX1, LYPD5, LYPD6, LYPLA1, LYPLA2, LYPLAL1, LYPLAL1-DT, LYRM1, LYRM2, LYRM4, LYRM7, LYSET, LYSMD3, LYSMD4, LYST, LYVE1, LYZL4, LYZL6, LZIC,
LZTFL1, LZTR1, M6PR, MACC1-AS1, MACF1, MACIR, MACO1, MACROD1, MACROD2-AS1, MACROD2-IT1, MAD1L1, MAD2L1, MAD2L1BP, MAD2L2, MADD, MAEA, MAF, MAF1, MAFF, MAFK, MAGEA12, MAGEB2, MAGEF1, MAGI1, MAGI2-AS3
